Skin-melanocyte
Homo sapiens, Enrichr library Tabula Sapiens

Set type: marker genes of a cell type
Resource: https://tabula-sapiens-portal.ds.czbiohub.org/

Genes (100):
ACTG1, ANXA2, B2M, CD59, CD63, EEF1A1, EIF1, FAU, FTH1, FTL, GADD45B, GAPDH, H3-3B, HLA-B, LGALS1, LGALS3, LMNA, MT-ATP6, MT-CO1, MT-CO2, MT-CO3, MT-CYB, MT-ND3, MT-ND4, MT1E,
MT1X, MT2A, NACA, NFKBIA, PTMA, RACK1, RPL10A, RPL11, RPL12, RPL14, RPL15, RPL18, RPL18A, RPL19, RPL21, RPL22, RPL23A, RPL26, RPL27, RPL28, RPL29, RPL3, RPL30, RPL32, RPL34,
RPL35, RPL35A, RPL36, RPL37, RPL37A, RPL38, RPL39, RPL41, RPL5, RPL6, RPL7A, RPL8, RPL9, RPLP0, RPLP1, RPLP2, RPS10, RPS11, RPS13, RPS14, RPS15, RPS15A, RPS16, RPS18, RPS19,
RPS2, RPS21, RPS23, RPS24, RPS25, RPS26, RPS27, RPS27A, RPS28, RPS29, RPS3, RPS3A, RPS4X, RPS5, RPS6, RPS7, RPS8, RPS9, RPSA, S100A10, S100A6, TMSB10, TPT1, UBA52, VIM
